Pathway: Aprotinin Action Pathway
Species: Mus musculus
Database: SMPDB, Enrichment Map gene sets
Identifier: SMP0000288
Note: members projected from human orthologs

Genes (20):
F13b F13a1 F9 F12 F10 Fgb F2 Ggcx Vkorc1 Plg Fga F8 F3 F5 Col1a1 F7 F11 Fgg Klkb1 Plat
